# GO0016052 carbohydrate catabolic process

Organism: Mus musculus
Source: miEAA, miRWalk GO mature

microRNAs (3):
mmu-miR-30e-5p, mmu-miR-7b-5p, mmu-miR-541-5p
